# Leydig cell tumor

Organism: Drosophila melanogaster
Source: Alliance of Genome Resources disease annotations
Evidence codes: IEA electronic annotation

A sex cord-gonadal stromal tumor that secretes testosterone characterized by excessive proliferation of Leydig cells located in ovary or testicle.

Associated genes (5):
- csul (capsuleen): marker via orthology, IEA based on PRMT5 (Hsa)
- Pvr (PDGF- and VEGF-receptor related): marker via orthology, IEA based on FLT1 (Hsa), PDGFRA (Hsa), PDGFRB (Hsa)
- Lgr1 (Leucine-rich repeat-containing G protein-coupled receptor 1): implicated via orthology, IEA based on LHCGR (Hsa)
- eg (eagle): marker via orthology, IEA based on ESR1 (Hsa)
- Pvf1 (PDGF- and VEGF-related factor 1): marker via orthology, IEA based on PDGFA (Hsa), PDGFB (Hsa)

Identifier: DOID:2696
Synonyms: interstitial cell tumor; interstitial cell tumors; Leydig cell neoplasm
Parent terms: is a sex cord-gonadal stromal tumor
